# decreased femur stiffness

Organism: Mus musculus
Source: Mouse Genome Informatics, Mammalian Phenotype annotations of single-gene genotypes

decrease in material stiffness (N/mm) during elastic deformation in the femur

Genes whose perturbation gives this phenotype (2):
- Col1a1 (collagen, type I, alpha 1): Col1a1<em1Nju>/Col1a1<+> PMID:31369917
- Ppib (peptidylprolyl isomerase B): Ppib<Gt(RST139)Byg>/Ppib<Gt(RST139)Byg> PMID:24968150

Identifier: MP:0013638
Parent terms: is a decreased bone stiffness
